# opioid receptor binding

Organism: Canis lupus familiaris
Source: Gene Ontology annotations
Aspect: molecular function
Evidence codes: IBA biological aspect of ancestor; IEA electronic annotation

Binding to an opioid receptor.

Genes annotated directly (4):
- NPFFR2 (neuropeptide FF receptor 2): enables, IEA
- PDYN (prodynorphin): enables, IBA; IEA
- PENK (proenkephalin): enables, IBA; IEA
- PNOC (prepronociceptin): enables, IBA; IEA

Further genes annotated to more specific terms (2):
GNAO1, GNAS

Identifier: GO:0031628
Parent terms: is a G protein-coupled receptor binding
Child terms with annotated genes: mu-type opioid receptor binding (2)
